GO term: THO complex
Organism: Xenopus tropicalis
Source: Gene Ontology annotations
Aspect: cellular component
Evidence codes: IBA biological aspect of ancestor; IEA electronic annotation
The THO complex is a nuclear complex that is required for transcription elongation through genes containing tandemly repeated DNA sequences. The THO complex is also part of the TREX (TRanscription EXport) complex that is involved in coupling transcription to export of mRNAs to the cytoplasm. In S. cerevisiae, it is composed of four subunits: Hpr1p, Tho2p, Thp1p, and Mft1p, while the human complex is composed of 7 subunits.
Identifier: GO:0000347
Parent terms: is a nuclear protein-containing complex
Child terms with annotated genes: THO complex part of transcription export complex (5)

Genes annotated directly (2):
- thoc2 (THO complex 2): part of, IEA
- thoc6 (THO complex 6): part of, IBA

Further genes annotated to more specific terms (4):
- thoc5 (THO complex 5)
- thoc3 (THO complex 3)
- thoc1 (THO complex 1 protein)
- thoc7 (THO complex 7)
